Organism: Homo sapiens
Source: DisGeNET, curated associations
Class: Disease or Syndrome

Associated genes (7):
- CASP8 (caspase 8): score 0.94; CTD, ORPHANET, UNIPROT; 3 papers
- FAS (Fas cell surface death receptor): score 0.31; CTD; 2 papers
- COL1A1 (collagen type I alpha 1 chain): score 0.31; GENOMICS_ENGLAND; 1 papers
- NRAS (NRAS proto-oncogene, GTPase): score 0.31; CTD; 1 papers
- FASLG (Fas ligand): score 0.30; CTD; 0 papers
- COL5A1 (collagen type V alpha 1 chain): score 0.30; GENOMICS_ENGLAND; 1 papers
- COL5A2 (collagen type V alpha 2 chain): score 0.30; GENOMICS_ENGLAND; 1 papers

Disease: Autoimmune Lymphoproliferative Syndrome Type 2B
UMLS: C1846545
